retinal telangiectasia
Drosophila melanogaster, Alliance of Genome Resources disease annotations

A group of rare, idiopathic, congenital retinal vascular anomalies affecting the retinal capillaries. It is characterized by dilation and tortuosity of retinal vessels and formation of multiple aneurysms, with different degrees of leakage and exudates emanating from the blood vessels.

Identifier: DOID:7736
Synonyms: retinal telangiectases; retinal telangiectasis
Parent terms: is a telangiectasis; is a retinal vascular disease
Evidence codes: IEA electronic annotation

Associated genes (2):
- crb (crumbs): implicated via orthology, IEA based on Crb1 (Rno)
- Pvr (PDGF- and VEGF-receptor related): marker via orthology, IEA based on KDR (Hsa)
